Set: PMC6547541-13059 2019 1713 MOESM2 ESM.xlsx-Clo DN-Unnamed 49
Species: Homo sapiens
Database: Enrichr library Rummagene signatures
Study: PMC6547541
Set type: gene sets mined from supplementary tables of open-access papers
Resource: https://rummagene.com/

Labelled down (25):
TRIM8, PPRC1, SHPK, PRKDC, ZNF362, TICAM1, USP42, U2AF2, TCERG1, MCM7, POLD1, ZC3H7B, ZNF710, SLC25A30, SEMA4B, SETMAR, TOMM40, TFE3, TRIB2, PIP5K1C, RPS2, TMEM129, PTDSS2, TRIM62, SBF1
